Paranode region of axon
Homo sapiens, Enrichr library Jensen COMPARTMENTS

Set type: proteins located in a subcellular compartment
Resource: http://compartments.jensenlab.org/

Genes (10):
NFASC, KCNA1, ERMN, SIRT2, CNTNAP1, ANK3, SPTBN4, MAG, NCMAP, KIF13B
